Organism: Escherichia coli K-12
Source: Gene Ontology annotations
Aspect: molecular function
Evidence codes: IBA biological aspect of ancestor; IEA electronic annotation; IMP mutant phenotype

Genes annotated directly (4):
- tyrP (tyrosine:H(+) symporter): enables, IEA
- mtr (tryptophan:H(+) symporter Mtr): enables, IEA
- yddG (amino acid exporter YddG): enables, IMP PMID:17784858; IBA
- tnaB (tryptophan:H(+) symporter TnaB): enables, IEA

Further genes annotated to more specific terms (6):
- aroP
- livM
- livG
- hisQ (lysine/arginine/ornithine ABC transporter/histidine ABC transporter, membrane subunit HisQ)
- hisP (lysine/arginine/ornithine ABC transporter/histidine ABC transporter, ATP binding subunit)
- livH

GO term: aromatic amino acid transmembrane transporter activity
Enables the transfer of aromatic amino acids from one side of a membrane to the other. Aromatic amino acids have an aromatic ring.
Identifier: GO:0015173
Parent terms: is a carboxylic acid transmembrane transporter activity
Child terms with annotated genes: L-histidine transmembrane transporter activity (2); L-tyrosine transmembrane transporter activity (1); L-phenylalanine transmembrane transporter activity (4); L-tryptophan transmembrane transporter activity (2)
